Transcription factor: VSX1 (visual system homeobox 1)
Species: Homo sapiens
Database: ChEA3 tissue library, muscle
Content: genes co-expressed with the factor in samples of this tissue

Co-expressed genes (300):
DNAAF6, ADGRF5P1, ASMT, ILDR1, DHX9P1, RP11-252I13.1, RGPD4, G6PC1, RP11-10F11.2, ZNF725P, RP11-613H2.2, RP11-340I6.5, DDX6P2, RP11-429P3.2, PGK2, NPM1P17, PPP1R12BP2, FBP2P1, CH17-262O2.2, EIF4BP1, FABP3P2, RPL7AP65, TPI1P4, NBPF17P, UBA52P7,
RP11-40G16.1, PPP1R12BP1, HSPD1P8, GYG1P1, EIF3LP1, TPT1P13, RP11-213G2.5, RP11-90H3.1, ST13P20, RPL5P14, LDHAP1, HNRNPA1P20, RP11-466F5.6, RP11-54I5.1, ST13P19, HNRNPA1P25, PUDPP2, GAPDHP31, PHKG1P1, RPSAP1, AC010150.1, FEM1AP4, LDHAP2, GAPDHP59, EEF1GP2,
GAPDHP20, RP11-39C10.1, CHCHD2P6, RP11-219G10.1, YWHAEP1, AC133644.3, GYG1P3, GAPDHP27, MORF4, CTB-47B8.5, TPT1P11, GAPDHP66, RPL23AP52, RP11-638I2.10, RP4-604A21.1, NPM1P19, ZNF519P3, RP11-451F14.1, GAPDHP58, NPM1P18, IPO7P2, FTH1P21, GAPDHP21, EEF1DP1, HSPB1P2,
TCP1P1, NPM1P12, ESPNP, RPL23AP6, RP11-278L15.6, RP11-413E6.11, SEC14L4, NPM1P42, EIF4BP2, MYL12AP1, HNRNPA3P7, MAGEB3, PSMA6P1, RPSAP45, VDAC1P10, EIF3LP2, RPS6P2, RPL23AP25, RPL7AP26, CTB-33G10.1, CTD-2086L14.1, RPSAP43, HNRNPA1P47, HNRNPA1P62, HNRNPKP2,
RPL7P36, RPL7P8, SERBP1P3, NPM1P6, HSPD1P5, RPL7P49, GAPDHP71, RPL7AP66, ZNF676, ST8SIA6, RP11-69M1.3, ATP5F1BP1, RP11-12M9.4, AQP6, PRDX3P2, ZNF728, RP11-603K19.1, EIF4BP6, TNPO1P3, HNRNPA1P68, RP11-534L20.4, NCOR1P1, AC083873.4, BMS1P12, TUBBP10,
LDHBP1, TBC1D27P, RP11-1072C15.1, AC019109.1, ATP5F1AP7, AC011242.5, SLC36A3, HNRNPA1P59, HMGB1P24, RP11-397E7.1, AP004289.1, AC009060.2, RP11-677N16.1, HMGB1P21, CD300LD, RP11-820K3.3, RPL6P2, RPS7P8, RP4-738P11.3, PLEKHS1, RP11-483G21.3, RP11-553N16.1, IAPP, RP11-244E17.1, DMBT1L1,
AC105052.1, RP11-463O9.1, RPL24P8, RPL9P7, TMPRSS11B, BNIPL, BCORP1, FTH1P20, RP3-445O10.1, AC091633.2, HSP90AB7P, MORF4L1P1, RP11-697N18.1, MYL12BP1, EEF1A1P3, VDAC1P2, ARGFXP2, RP11-462L8.2, HNRNPA1P49, RNF222, IRGM, NPM1P33, HMGB1P10, HSPD1P6, LINC03042,
RP11-234N17.1, ST13P15, RP1-89D4.1, RPS4XP7, RP11-77H9.1, RPSAP54, RPL23AP32, ZNF727, CTC-539A10.7, TPI1P3, RPL23AP48, RP11-627K11.1, SNTN, NPM1P26, ASZ1, RP11-153M3.1, NUCLEOLINP1, RP11-472I20.5, CAGE1, AC027612.3, CH17-53B9.2, GAPDHP74, BMS1P21, EEF1B2P1, ABCC11,
CTC-281F24.2, ACTG1P20, PRLHR, CTD-3105H18.18, RPS4XP14, BNIP3P28, RPL7P52, AC096664.1, HNRNPA1P36, RPL23AP69, RP11-92K2.2, RPSAP14, ANKRD55, RPL7P26, CTD-3214H19.12, RPS4XP13, HSPB9, RPL23P2, RP11-52B19.10, PARP1P1, EEF1DP5, RIPPLY3, AKR1D1, C11orf65, AC096664.2,
CTB-52I2.4, CIMIP5, TMPRSS12, ADAMTS7P4, PRR27, RPS4XP1, HNRNPA1P14, AC079834.1, HSP90AB3P, SPATA31A7, MKRN2OS, TPM4P1, POTEH, YBX1P10, RP11-1H15.1, NPM1P37, SERBP1P6, SERPINB10, HTR3B, TNXA, RP1-273G13.1, RPL35P1, HOATZ, RP11-29H23.5, RPL23AP97,
RPL5P4, ERICH3, AC105339.1, SNTG2, ZNF99, RPL7P11, HSPA9P1, ANKRD62, ST13P13, INSL3, RP4-764D2.1, RP11-744H18.1, FTH1P7, RP11-133N21.7, AC010412.1, AC022405.1, ZNF157, RP11-64K12.1, TPT1P10, EIF4BP5, BTF3P12, RP11-643G16.4, TPT1P5, HRH4, RP11-346M5.1,
RP11-295P9.2, HADHAP1, RP11-280O24.3, HMGB1P14, RPL7AP34, RP11-503N18.5, RP11-467H10.1, ACTG1P9, HNRNPLP2, SPATA31C1, RP11-404P21.8, ATP5PDP4, SPATA21, YWHAEP5, RPL21P135, EEF1A1P30, RP11-771F20.1, CLNK, PDCD6IPP2, HSPD1P1, EEF1B2P7, GAPDHP25, LGSN, ATP1B1P1, ZNF257
